GO term: nerve growth factor receptor binding
Species: Xenopus tropicalis
Database: Gene Ontology annotations
Description: Binding to a nerve growth factor receptor.
Identifier: GO:0005163
Synonyms: NGF receptor binding
Parent terms: is a death receptor binding; is a neurotrophin receptor binding
Aspect: molecular function
Evidence codes: IBA biological aspect of ancestor

Genes annotated directly: enables, IBA (4):
bdnf ngf ntf4 ppip5k1
